GO term: glycolytic process through glucose-6-phosphate
Species: Homo sapiens
Database: Gene Ontology annotations
Description: The chemical reactions and pathways resulting in the breakdown of a carbohydrate into pyruvate, occurring through a glucose-6-phosphate intermediate, with the concomitant production of a small amount of ATP.
Identifier: GO:0061620
Parent terms: is a glycolytic process through fructose-6-phosphate
Child terms with annotated genes: canonical glycolysis (25)
Aspect: biological process
Evidence codes: TAS traceable author statement

Genes annotated directly (1):
- ADPGK (ADP dependent glucokinase): involved in, TAS

Further genes annotated to more specific terms (25):
TPI1, PFKM, GAPDH, ENO3, ALDOB, PFKP, HK2, ALDOC, PGK1, PGAM4, ENO2, PKM, ENO1, PFKL, FOXK1, PGAM1, GPI, PKLR, GAPDHS, GCK, HK3, HK1, FOXK2, ALDOA, PGAM2
